# 2-iminobutanoate deaminase activity

Organism: Escherichia coli K-12
Source: Gene Ontology annotations
Aspect: molecular function
Evidence codes: IEA electronic annotation; ISS sequence or structural similarity

Catalysis of the reaction: 2-iminobutanoate + H2O = 2-oxobutanoate + NH4+.

Genes annotated directly (1):
- ridA (enamine/imine deaminase, redox-regulated chaperone): enables, ISS; IEA

Identifier: GO:0120242
Parent terms: is a 2-iminobutanoate/2-iminopropanoate deaminase activity
